Set: BL1855 (RBM14)
Species: Homo sapiens
Database: Harmonizome dataset NURSA Protein Complexes
Set type: protein complex
Association: protein-protein complex associations by identification of protein in complex recovered using IP-MS
Measurement: protein complex by immuno-precipitation followed by mass spectrometry

Genes (194):
DEFA3, DNM2, SNRNP200, EIF4G1, EIF4A3, HSPA1B, CNOT1, DDX21, S100A8, INTS1, API5, DSG1, HNRNPU, ENO1, GTF2I, SEPTIN9, PRDX2, PRDX6, NONO, RPL19, NDRG1, DHX9, ARFGAP3, KIF23, RPS4X,
YWHAG, POLR1G, TOP2A, ELAVL1, DDX52, LRRC40, FLYWCH2, TPI1, ARHGEF2, RUVBL2, GTF3C1, NELFB, GATAD2B, YWHAB, TUBB6, RBM17, PUF60, EFTUD2, RFX5, MTA2, RPS3, HSP90AA1, DLST, HSP90B1, TUBA3E,
HNRNPM, PEBP1, CAD, CLASP2, HSPD1, TANC1, SF3B1, RPS3A, CDC42EP4, EIF4A2, NIBAN2, CCT3, XPO1, RNH1, GAPDH, HELLS, OGDHL, GCN1, TUBB4B, RIF1, VIM, ANXA1, HNRNPF, FASN, S100A9,
HNRNPA2B1, HSP90AB1, RANGAP1, MAP2K7, CPSF6, PDCD6IP, MAGED2, OGDH, TUBA1B, DNAJA1, OCRL, LMNA, AFG2A, TOP2B, HNRNPA1, PCBP1, GATAD2A, RPS27A, ENO3, FAT1, XRN2, DDX5, MYH9, STIP1, CHD4,
ARCN1, RRN3, UBA1, RPS2, HRNR, HSPB1, PTBP1, FTH1, FEN1, NOLC1, HSPA5, DDX39A, RPL7, EEF1D, PATL1, EEF1A2, PGK1, HDAC1, EEF1A1, CKAP5, EIF4A1, CLASP1, CCT8, CSE1L, CNOT9,
AHSA1, HNRNPK, IGFBP3, TRIP13, DDX46, RBM25, RPL8, RBBP4, TRIM28, MAD1L1, GTF3C3, DSP, ANXA2, HSPA9, RBM39, NEK9, ACTL6A, SLX4, PCBP2, MKI67, ACTB, TUBB, EEF2, TKT, RPL18,
SMC3, SMC1A, CCT2, DCD, SMARCC2, NUDC, RACGAP1, TARDBP, RPS6, ACTC1, EEF1G, PFKP, DDX17, NUMA1, CSTA, PRPF40A, CCAR2, RBM10, TPX2, MATR3, PARP1, MOB1A, NPM1, HNRNPC, NUDT21,
DHX15, TCOF1, RBM14, TAF15, FGA, RUVBL1, MPO, RFC2, FNBP4, HNRNPH3, ILF2, HSPA8, ALDOA, FUBP1, RPLP0, RPS4Y1, PRDX1, IQGAP1, SFPQ
